Organism: Homo sapiens
Source: Harmonizome dataset HMDB Metabolites of Enzymes
Set type: metabolite
Association: protein-metabolite associations by manual literature curation
Measurement: association by literature curation

Genes (34):
- PNPLA4 (patatin like domain 4, phospholipase and triacylglycerol lipase)
- PNLIPRP2 (pancreatic lipase related protein 2 (gene/pseudogene))
- APOE (apolipoprotein E)
- CES1 (carboxylesterase 1)
- MOGAT2 (monoacylglycerol O-acyltransferase 2)
- CPT1A (carnitine palmitoyltransferase 1A)
- MOGAT1 (monoacylglycerol O-acyltransferase 1)
- APOA4 (apolipoprotein A4)
- LIPF (lipase F, gastric type)
- MTTP (microsomal triglyceride transfer protein)
- PLB1 (phospholipase B1)
- MGLL (monoglyceride lipase)
- PNLIP (pancreatic lipase)
- CEL (carboxyl ester lipase)
- PNPLA3 (patatin like domain 3, 1-acylglycerol-3-phosphate O-acyltransferase)
- LIPE (lipase E, hormone sensitive type)
- LIPA (lipase A, lysosomal acid type)
- LPL (lipoprotein lipase)
- LIPG (lipase G, endothelial type)
- MOGAT3 (monoacylglycerol O-acyltransferase 3)
- LIPC (lipase C, hepatic type)
- DGAT2 (diacylglycerol O-acyltransferase 2)
- APOA5 (apolipoprotein A5)
- P4HB (prolyl 4-hydroxylase subunit beta)
- APOC3 (apolipoprotein C3)
- PNLIPRP1 (pancreatic lipase related protein 1)
- SLC27A1 (solute carrier family 27 member 1)
- CPT2 (carnitine palmitoyltransferase 2)
- DGAT1 (diacylglycerol O-acyltransferase 1)
- APOB (apolipoprotein B)
- APOA1 (apolipoprotein A1)
- CPT1B (carnitine palmitoyltransferase 1B)
- CD36 (CD36 molecule (CD36 blood group))
- CETP (cholesteryl ester transfer protein)

Gene list: TG(18:2(9Z,12Z)/14:1(9Z)/18:4(6Z,9Z,12Z,15Z))
Link: http://www.hmdb.ca/metabolites/HMDB52510
